Organism: Caenorhabditis elegans
Source: WormEnrichr library GO Cellular Component 2018
Set type: genes annotated to a Gene Ontology cellular component

Genes (9):
T20B12.3 tag-151 T23D8.3 riok-1 nol-14 riok-3 riok-2 byn-1 nobh-1

Gene set: preribosome, small subunit precursor (GO:0030688)
